Organism: Homo sapiens
Source: Harmonizome dataset GO Biological Process Annotations 2025
Set type: biological process
Association: gene-biological process associations from curated gene annotations
Measurement: association by literature curation

Genes (8):
- CARMIL1 (capping protein regulator and myosin 1 linker 1)
- DOCK2 (dedicator of cytokinesis 2)
- KCNN4 (potassium calcium-activated channel subfamily N member 4)
- MAPKAPK2 (MAPK activated protein kinase 2)
- MAPKAPK3 (MAPK activated protein kinase 3)
- PYCARD (PYD and CARD domain containing)
- RAB34 (RAB34, member RAS oncogene family)
- SNX33 (sorting nexin 33)

Set: macropinocytosis
An endocytosis process that results in the uptake of liquid material by cells from their external environment by the 'ruffling' of the cell membrane to form heterogeneously sized intracellular vesicles called macropinosomes, which can be up to 5 micrometers in size. (Gene Ontology, GO_0044351)
Link: http://amigo.geneontology.org/amigo/term/GO:0044351
